# replication fork arrest

Organism: Caenorhabditis elegans
Source: Gene Ontology annotations
Aspect: biological process
Evidence codes: IBA biological aspect of ancestor

Any process that stops, prevents, or reduces the frequency, rate or extent of DNA replication by impeding the progress of the DNA replication fork. Replication fork arrest is one of the 'quality control' processes ensuring that DNA-dependent DNA replication occurs correctly. DNA replication fork arrest during DNA-dependent DNA replication is not known to occur outside of cases where a replication error needs to be prevented or corrected.

Genes annotated directly (2):
- tim-1 (Protein timeless homolog): involved in, IBA
- tipn-1 (Protein TIPIN homolog): involved in, IBA

Identifier: GO:0043111
Synonyms: negative regulation of DNA replication at replication fork barrier; replication fork blocking; replication fork stalling
Parent terms: is a DNA-templated DNA replication maintenance of fidelity; is a negative regulation of DNA-templated DNA replication
